Boerhaave syndrome
Homo sapiens, Enrichr library Rare Diseases AutoRIF Gene Lists

Set type: genes associated with a disease
Resource: https://amp.pharm.mssm.edu/geneshot/

Genes (12):
NMS, FES, MARS1, MAL, REN, CRP, ASL, STAM, TEF, SMS, AFP, BCR
